Coronary Thrombosis
Homo sapiens, Harmonizome dataset CTD Gene-Disease Associations

Link: http://ctdbase.org/detail.go?type=disease&acc=MESH:D003328
Set type: disease
Association: gene-disease associations by manual literature curation
Measurement: association by literature curation

Genes (13):
ITGB3, PLAT, F2, TP53, AGT, CASP3, BAX, IL6, CDKN1A, EGR1, THBS1, EGFR, NOS3
